Organism: Bos taurus
Source: Gene Ontology annotations
Aspect: biological process
Evidence codes: IEA electronic annotation; ISS sequence or structural similarity

Genes annotated directly (3):
- M1AP (meiosis 1 associated protein): involved in, IEA; ISS PMID:16881047
- MCM8 (minichromosome maintenance 8 homologous recombination repair factor): involved in, IEA; ISS
- MCM9 (minichromosome maintenance 9 homologous recombination repair factor): involved in, ISS

Genes annotated directly: involved in, IEA (4):
DCAF13, DMC1, HROB, KIF5B

Further genes annotated to more specific terms (49):
KAT8, TDRD1, PGRMC1, TDRD6, TDRD7, SKA1, YTHDF2, IHO1, NANOS3, ZAR1L, PTGS2, PABPC1L, A0AAA9T7D1, NANOS2, LOC100126230, A0A3Q1MGV5, RBM46, MOS, MEIOC, MEI4, SPIRE2, SKA3, HPGD, TOP2A, NPM2,
C10H14orf39, WEE2, TRIP13, NRIP1, PLD6, TDRKH, EDN1, HORMAD1, PTN, TDRD5, SKA2, WASHC5, NPPC, MARF1, BMPR1B, REC114, KMT2D, ZP3, HSF2BP, PIWIL2, ROCK1, EDNRA, NDC80, RAB24

GO term: female gamete generation
Generation of the female gamete; specialised haploid cells produced by meiosis and along with a male gamete takes part in sexual reproduction.
Identifier: GO:0007292
Parent terms: is a gamete generation
Child terms with annotated genes: female meiotic nuclear division (15); ovulation (2); oogenesis (39)
